# negative regulation of calcineurin-mediated signaling

Organism: Candidozyma auris
Source: Gene Ontology annotations
Aspect: biological process
Evidence codes: IEA electronic annotation

Any process that stops, prevents or reduces the frequency, rate or extent of calcineurin-mediated signaling.

Genes annotated directly (1):
- B9J08_003453: acts upstream of or within, IEA

Identifier: GO:0106057
Parent terms: is a negative regulation of calcium-mediated signaling; is a regulation of calcineurin-mediated signaling
Regulates: negatively regulates calcineurin-mediated signaling
